chr15 88608107 88611924
Homo sapiens, miEAA, miRBase Cluster precursor

microRNAs (3):
hsa-mir-1179 hsa-mir-3529 hsa-mir-7-2
